Gene list: A3/KAW
Species: Homo sapiens
Database: Enrichr library DepMap CRISPR GeneDependency CellLines 2023
Set type: genes whose CRISPR knockout reduces the fitness of a cancer cell line
Resource: https://depmap.org/

Genes (620):
AARS2, ABCD1, ACAD9, ACSL4, ACTA1, ADK, ADRM1, ADSS2, AGO3, AHCYL1, AIFM1, AJM1, AKIRIN1, AKR7A3, ALAS1, ALDOC, ALG12, AMBRA1, AMFR, ANAPC13, ANKRD11, ANKRD17, ANKRD31, AP3B1, AP3M1,
ARHGAP11A, ARHGAP23, ARHGEF11, ARID1A, ARID2, ARID4B, ASB3, ASCC3, ATIC, ATP1B3, ATP5MC1, ATP5ME, ATP5MG, ATP6V0E1, ATPAF2, ATXN2, AURKAIP1, BAP1, BCS1L, BMP8B, BRAP, BRAT1, BRCA2, BRD2, BRI3,
BTAF1, C16orf86, C16orf90, C17orf58, C18ORF21, C1D, C1orf56, C1QBP, C2orf68, CAB39, CABP7, CAD, CAND1, CARS2, CASC3, CBFB, CCDC137, CCDC74B, CCNC, CCND3, CCNE1, CCNT1, CD7, CDC25A, CDC42SE1,
CDK2AP2, CDK5RAP3, CDK6, CELSR3, CEP135, CEP295, CEP43, CEP97, CHCHD3, CHKA, CHTF8, CHTOP, CIMAP3, CIP2A, CIT, CITED4, CKS2, CLCC1, CNOT11, CNOT9, COA3, COA5, COA7, COASY, COG2,
COG7, COP1, COQ2, CORO1A, COX10, COX11, COX15, COX18, COX19, COX5B, COX6C, COX8A, COXFA4, CPAMD8, CPLANE2, CPOX, CS, CT55, CTRB2, CXCL1, CYB5B, CYC1, DARS2, DAZAP1, DBI,
DCTN1, DDA1, DDI2, DDN, DDX39A, DET1, DHCR7, DHODH, DHRS4L2, DHX29, DLD, DLGAP5, DLST, DNAJA1, DNAJB11, DNAJC13, DNLZ, DPH1, DPH2, DPH6, DPM3, DPY30, DRAP1, DRG1, DROSHA,
DSCC1, DTD1, DUSP3, DUXA, ECSIT, EDC4, EED, EEF1AKMT3, EFR3A, EHMT2, EIF2AK4, EIF4H, EIPR1, ELF4, ELOF1, ELOVL1, EMC4, ENO1, ENSA, EP300, EPC1, EXOC7, F12, FAF2, FAHD2A,
FAM50A, FAR1, FARS2, FASTKD4, FASTKD5, FGF4, FIS1, FLVCR1, FOXK1, FOXN2, FOXO1, FOXRED1, FPGS, FRG2C, FTCD, FURIN, GART, GATC, GCSH, GFM1, GFM2, GIGYF2, GLRX3, GOLGA2, GOLGA6B,
GON7, GPAA1, GPATCH1, GPATCH3, GPR137, GPS2, GRSF1, GSTP1, GTPBP10, H1-1, H2AC25, H2AC7, H2AC8, H3C1, H3C11, H3C4, H4C1, HACD2, HAPSTR1, HARS2, HCFC1R1, HEMK2, HIGD2A, HK2, HNRNPA1,
HNRNPA2B1, HNRNPD, HNRNPR, HOXC10, HSF1, HSPA14, HUS1, ICAM5, IDH3A, IER3IP1, IFITM2, IFRD2, IGF1R, IL6ST, IMPDH2, ING2, INPP5B, INTS13, INTS15, IPO5, IQSEC1, IRF4, ISCA1, IWS1, JAK1,
JUND, KDM5C, KDM8, KLF16, KLHDC8A, KMT2D, KMT2E, KMT5B, KNTC1, KPNA2, KRAS, KRT33A, KRTAP10-3, L3MBTL2, LAGE3, LAMTOR4, LENG8, LGALS14, LGALS9, LGALS9B, LIAS, LIG3, LILRB2, LRRC37A2, LSM14A,
LTAP1, LURAP1, LYRM2, MAF1, MAGEH1, MAP2K7, MAPK3, MARCHF4, MARCHF5, MARCKSL1, MAST1, MBD6, MBNL1, MDC1, MDM2, MED15, MED19, MED24, MED25, MEN1, METTL15, METTL17, MEX3A, MFSD1, MGAT1,
MIB1, MICOS10, MICOS13, MLH1, MLX, MMGT1, MPV17L2, MRE11, MRM2, MRPL1, MRPL12, MRPL13, MRPL15, MRPL16, MRPL17, MRPL18, MRPL19, MRPL20, MRPL24, MRPL3, MRPL30, MRPL40, MRPL44, MRPL46, MRPL51,
MRPL58, MRPL9, MRPS15, MRPS18B, MRPS2, MRPS25, MRPS26, MRPS27, MRPS28, MRPS30, MRPS35, MRPS6, MRPS7, MRPS9, MTCH2, MTERF3, MTF2, MTFMT, MTG1, MTRF1L, MTX2, MUC20, MZT2A, NAA35, NAMPT,
NASP, NCOR1, NDUFA1, NDUFA2, NDUFA5, NDUFA6, NDUFA8, NDUFAF3, NDUFAF4, NDUFAF7, NDUFB2, NDUFB4, NDUFB6, NDUFB8, NDUFC1, NDUFS1, NDUFS2, NDUFV1, NDUFV2, NFATC2IP, NFE2L3, NFYA, NGLY1, NIPBL, NME2,
NOA1, NR2C2AP, NSUN4, NUP188, NXT1, OGA, OR2C3, OR2T2, OR4C46, OR4K1, OR4N2, OR6C6, P3H4, PAGR1, PCGF6, PCSK9, PDCD5, PDHB, PDIA4, PDIK1L, PDPR, PDSS2, PEDS1, PET117, PFAS,
PGM3, PHAF1, PHF12, PIAS4, PIGS, PIK3R4, PIM2, PIN4, PLEKHM1, PMM2, POLE4, POLG, POLR1G, POLR2M, PPCDC, PPM1D, PPP1R3E, PRCC, PRDM1, PRKAG1, PRPF39, PRR3, PRRC2A, PRRC2C, PSMB11,
PSMG1, PTAR1, PTBP1, PTCD1, PTPRU, PTTG1, PYM1, PYURF, RAB10, RAB11A, RAB1A, RAB6A, RAB7A, RARS2, RBFA, RBM15, RBSN, RCC1L, RCOR1, REV3L, REXO2, RFK, RGP1, RGPD4, RHBDF1,
RHOA, RHOF, RIF1, RMND1, RNASEH2A, RNF168, RNF181, RNF40, ROBO1, ROCK1, RPRD1B, RPUSD3, RPUSD4, RRAGA, RTN4IP1, SAMD4B, SCAF1, SCG5, SCO1, SELENOI, SERF2, SETD2, SETDB1, SHC1, SHLD2,
SIAH2, SIGLEC11, SINHCAF, SIRT7, SIVA1, SLC16A11, SLC1A5, SLC20A1, SLC25A22, SLC25A41, SLC25A5, SLC2A1, SLC30A9, SLC31A1, SLC33A1, SLC38A5, SLC4A7, SLC5A3, SLC71A2, SLTM, SMARCA4, SMCHD1, SNAP29, SOWAHC, SPAG4,
SPAG5, SPATA21, SPATS1, SPMAP1, SPNS1, SPTSSA, SRSF5, SSBP1, SSBP3, SSH1, SSX5, STAG2, STARD7, STEEP1, STK40, SUV39H1, SUZ12, TADA2A, TAF5L, TAFAZZIN, TBL1XR1, TCF7, TEDC2, TFB1M, TFG,
TGFBRAP1, THEM5, THOC6, THRAP3, TIMMDC1, TIPRL, TKT, TM2D2, TM2D3, TM7SF2, TMEM11, TMEM167A, TMEM216, TMEM242, TMEM97, TNNT2, TOMM70, TOP3B, TOX4, TPRKB, TREML2, TRIB1, TRIT1, TRMT10C, TRNAU1AP,
TRNP1, TRUB2, TSC2, TSC22D2, TSFM, TSLIG3B, TUBA1A, TUBA4A, TUBE1, TUFM, UAP1, UBA5, UBALD2, UBE2G2, UBE2H, UBE2J2, UBE2Q1, UBE3D, UBN1, UBR5, UFL1, UFM1, UMPS, UNC50, UQCC2,
UQCR10, UQCR11, UQCRQ, USE1, USP4, USP48, UTP14A, VCPIP1, VDAC2, VPS16, VPS45, VPS4A, VPS52, VPS54, VTI1B, WARS2, WASHC2C, WDR26, WDTC1, WRN, XAGE3, XRCC2, YIPF5, YPEL1, ZBED4,
ZC3H13, ZC3H4, ZDHHC17, ZFAND5, ZFP36L2, ZFP91, ZMYND8, ZNF143, ZNF281, ZNF367, ZNF486, ZNF506, ZNF580, ZNF587, ZNF638, ZNF646, ZNF787, ZPBP2, ZRANB2, ZSWIM8
